Gene list: sickness
Species: Homo sapiens
Database: Harmonizome dataset GeneRIF Biological Term Annotations
Set type: biological term
Association: gene-biological term associations from literature-supported statements describing functions of genes
Measurement: association by literature curation

Genes (26):
- ACE (angiotensin I converting enzyme)
- ADRA2A (adrenoceptor alpha 2A)
- ADRB2 (adrenoceptor beta 2)
- AKT3 (AKT serine/threonine kinase 3)
- ANGPTL4 (angiopoietin like 4)
- APOL1 (apolipoprotein L1)
- AQP1 (aquaporin 1 (Colton blood group))
- CASP8 (caspase 8)
- CASP9 (caspase 9)
- CDKN2A (cyclin dependent kinase inhibitor 2A)
- CDKN2B (cyclin dependent kinase inhibitor 2B)
- CR1 (complement C3b/C4b receptor 1 (Knops blood group))
- EGLN1 (egl-9 family hypoxia inducible factor 1)
- EGLN3 (egl-9 family hypoxia inducible factor 3)
- EPAS1 (endothelial PAS domain protein 1)
- FLT1 (fms related receptor tyrosine kinase 1)
- HIF1A (hypoxia inducible factor 1 subunit alpha)
- HSPA1B (heat shock protein family A (Hsp70) member 1B)
- IL6 (interleukin 6)
- NOS3 (nitric oxide synthase 3)
- PDK1 (pyruvate dehydrogenase kinase 1)
- PNKP (polynucleotide kinase 3'-phosphatase)
- PTEN (phosphatase and tensin homolog)
- S100B (S100 calcium binding protein B)
- VEGFA (vascular endothelial growth factor A)
- VHL (von Hippel-Lindau tumor suppressor)
